GO term: ERAD pathway
Species: Arabidopsis thaliana
Database: Gene Ontology annotations
Description: The protein catabolic pathway which targets endoplasmic reticulum (ER)-resident proteins for degradation by the cytoplasmic proteasome. It begins with recognition of the ER-resident protein, includes retrotranslocation (dislocation) of the protein from the ER to the cytosol, protein modifications necessary for correct substrate transfer (e.g. ubiquitination), transport of the protein to the proteasome, and ends with degradation of the protein by the cytoplasmic proteasome.
Identifier: GO:0036503
Synonyms: endoplasmic reticulum-associated degradation; protein degradation by ERAD
Parent terms: is a proteasomal protein catabolic process; is a response to endoplasmic reticulum stress; is a response to chemical
Child terms with annotated genes: retrograde protein transport, ER to cytosol (9); ubiquitin-dependent glycoprotein ERAD pathway (1)
Aspect: biological process
Evidence codes: IBA biological aspect of ancestor; IEA electronic annotation; IGI genetic interaction; IMP mutant phenotype; IPI physical interaction

Genes annotated directly (14):
- ALG12 (homolog of asparagine-linked glycosylation 12): acts upstream of or within, IMP PMID:20023196
- AT1G27520 (Glycosyl hydrolase family 47 protein): acts upstream of or within, IMP PMID:24737672 | involved in, IEA
- AT1G67250 (Proteasome maturation factor UMP1): acts upstream of or within, IGI with AT2G37050 PMID:34273177
- AT1G73570 (HCP-like superfamily protein): involved in, IEA; IBA
- AT4G29960 (uncharacterized protein): acts upstream of or within, IPI with Hrd1A PMID:26371323
- AT4G32670 (RING/FYVE/PHD zinc finger superfamily protein): involved in, IGI with CER9 PMID:37427787; IBA
- AT5G15400 (U-box domain-containing protein): involved in, IEA; IBA
- AT5G43710 (Glycosyl hydrolase family 47 protein): acts upstream of or within, IMP PMID:24737672
- BIP1 (heat shock protein 70 (Hsp 70) family protein): acts upstream of or within, IMP PMID:19060110 | involved in, IBA
- EBS3 (Alg9-like mannosyltransferase family): acts upstream of or within, IGI with BRI1 PMID:22733738
- EBS5 (HCP-like superfamily protein): acts upstream of or within, IMP PMID:21187394; IMP PMID:21187857 | involved in, IEA; IBA
- Hrd1A (RING/U-box superfamily protein): acts upstream of or within, IMP PMID:21187394 | involved in, IBA; IEA
- Hrd1B (RING/U-box superfamily protein): acts upstream of or within, IMP PMID:21187394 | involved in, IBA; IEA
- OS9 (ER lectin-like protein): acts upstream of or within, IMP PMID:22328055; IGI with BRI1 PMID:22516478; IMP PMID:29396984 | involved in, IEA; IBA

Genes annotated directly: involved in, IBA (38):
AT1G01930, AT1G19310, AT1G45000, AT1G50670, AT1G74990, AT2G03510, AT2G23780, AT2G33000, AT2G33010, AT2G38025, AT2G42030, AT2G47970, AT4G10790, AT4G15420, AT5G07340, AT5G11080, AT5G25270, BIP2, BIP3, CER9, CNX1, CRT1a, CRT1b, CRT3, DER1,
DER2.1, DER2.2, MNS1, MNS2, MNS3, NPL41, RBL15, RMA1, RMA2, RMA3, RPT4A, UBC33, UBC34

Further genes annotated to more specific terms (9):
- CDC48 (cell division cycle 48)
- AT3G17780 (B-cell receptor-associated-like protein)
- AT5G48660 (B-cell receptor-associated protein 31-like protein)
- AT3G20450 (B-cell receptor-associated protein 31-like protein)
- AT5G17190 (B-cell receptor-associated-like protein)
- AT3G03160 (B-cell receptor-associated-like protein)
- AT3G07190 (B-cell receptor-associated protein 31-like protein)
- AtCDC48B (ATPase, AAA-type, CDC48 protein)
- AtCDC48C (ATPase, AAA-type, CDC48 protein)
